Organism: Homo sapiens
Source: Harmonizome dataset PFOCR Pathway Figure Associations 2024
Set type: pathway
Association: protein-pathway associations extracted from figures in published literature
Measurement: association by literature curation

Genes (8):
MT-CO2, CAT, MMP9, TNF, MAF, NQO1, MMP2, LOX

Set: PMC11172503__F1
Nrf2 and NFKB signaling pathways by royal jelly (RJ) (Pathway Figure Optical Character Recognition, )
Study: PMC11172503
Link: https://pfocr.wikipathways.org/figures/PMC11172503__F1.html
